MP_ABNORMAL_RENAL_WATER_REABSORPTION
Mus musculus, MSigDB 2026.2.Mm, Mammalian Phenotype Ontology

any anomaly in the process by which water is passively transported out of the renal tubules back into the bloodstream

Exact source: MP:0010108

Members (6):
- Adcy6 (adenylate cyclase 6)
- Akr1b1 (aldo-keto reductase family 1 member B)
- Cldn2 (claudin 2)
- Nos1 (nitric oxide synthase 1, neuronal)
- Slc12a1 (solute carrier family 12, member 1)
- Slc9a3 (solute carrier family 9 (sodium/hydrogen exchanger), member 3)
